Kinase: ADCK2 (aarF domain containing kinase 2)
Species: Homo sapiens
Database: KEA3, STRING library
Content: functional partners from STRING

Associated proteins (350):
HIPK4 DNPEP NASP MARCHF11 POLG ATP6V1H PKN2 HEPH ANTKMT SEC23IP ATOH8 ALKBH8 ARF1 NTN4 HIPK1 EID2B NEIL3 SQLE GPI TRAPPC11 MAP2K2 MTRF1L MECR COQ6 ARHGEF3
MLH3 ZNF148 FRMD3 KSR1 THOP1 FBXL20 UROD PPCS PNPLA7 PDSS1 NAGK NUDT8 CEP290 SYNJ2BP MYB TATDN2 GHRHR CDK14 POLA1 TESK2 ADCK1 ASCC1 MAP4K3 POLRMT CMBL
AARS1 MRPL22 COQ8B CRELD2 FDPS PRKAR1A CLUH MAPKAPK2 CDC42BPB STK35 SPG11 ETFDH TCOF1 TMEM258 PRKAR2A CLEC1B CDKL3 COQ2 SHCBP1 FRMD5 ATAD3C HSF1 CHD9 PI4KB CDK13
GSTK1 PWP1 CCDC38 CAMK1D MIPEP LONP1 GALNT11 HSCB TMX3 ABCF1 COL24A1 WDR26 A1BG-AS1 NUB1 FAM234A TRIO ASAP1 PRKAA2 ATP7B SLC37A3 SLC25A5 CARM1 APRT GCN1 DMXL1
SRPK2 PIM3 CDC42BPA SLC4A8 WARS2 KHDC1 PNCK PAN3 NRDC STK17A DMPK DDX21 EPRS1 MAPKAPK5 DDX56 HEPHL1 LUC7L2 TOMM5 RPS15A MAPK11 OVCA2 HIPK2 ZKSCAN5 PGAP3 FECH
LUC7L CHCHD3 UQCRC2 LRIG3 WDR37 DAPK3 AMD1 CREB3L2 RPS6KA4 TPI1 UQCC5 TMEM87B AGTPBP1 KDM7A CRYBA1 SNRPF NDUFB2 PDK4 GPS1 ABCD2 ADAMTS17 MAP2K1 IMMT IKBKE PTDSS1
SSBP1 ALAD PRKG1 PCYT2 HDDC3 PLXNA4 SLC9D1 GPRC5A TBXAS1 HIGD1C TTK ATP9B COQ8A NNT MYBL1 ABCD1 CTU1 HMBS DYNAP TRMU BRF1 TLK2 HDX COQ5 GPR37L1
NMUR2 STK25 EXOSC6 ATOX1 BCKDK NSF CLPB CDH8 MAP2K5 RPS6KA6 CALHM1 GUCY1A1 FREM2 MRPS33 TAOK1 PDK2 MAST2 TSPAN9 ADCK5 KLF14 PPCDC SP6 PMPCB NALCN RAB19
POP4 VRK2 TPRKB PDK1 AFMID RPS6KB2 MAST4 CP BCS1L COX14 CDK12 LRRK1 STOML2 SF3A1 CNBD2 SOX13 PRKAR2B UMPS PTPN4 CYC1 GGPS1 P2RX4 TESK1 SMG1 UNC79
GP9 PPP2CA DGKZ SLURP1 CTDSPL MMRN1 ITPK1 SIK2 ALOX12 WDR59 LIPT2 BAIAP2 IGSF21 COX10 BRWD1 PDK3 AK4 ACER3 POP5 DBR1 COQ4 NIF3L1 RIOK2 MERTK RHPN1
PHF21A DYRK1B CAMK2G TMEM252 ZNF93 MLYCD PRKG2 TLK1 KMO PAAF1 MKRN1 PARP12 RIPOR3 TXK KCNA5 ATP9A SGK2 COQ9 ATL2 IMPG2 PRKAA1 DNAJC11 EXOSC4 SGK3 STK38
LRRC69 NLN GSK3B COQ3 ZNF627 XTBD1 DGKI PRKAR1B SDR39U1 MAP3K15 CPOX PNPLA6 ANO3 CYB5R4 GSK3A EIF2AK4 PIK3CA ELP1 DDHD2 COQ10B ATP6V0B EPHA7 MICU2 TRIB2 PNKD
C1QBP LRRC49 DPP6 CIAPIN1 MTRF1 ATP7A PPTC7 AGK FDXR MDS2 COQ7 TRIM24 COQ10A PTPN23 SYNE2 DUT SRRT ETHE1 RUFY1 PARVB WEE1 LIMK2 GRK3 PNPO ABCF2
DARS2 ATP6V0E2 MRI1 DNAJB11 DTYMK LOXL3 STK40 LRRC8B ZNF875 DYNLRB2 NUDCD1 MTRFR GMPS CLPX DDHD1 DEXI AKR1D1 MAP3K12 ABCF3 NEK2 TMEM70 FLACC1 PDSS2 SCYL1 DMXL2
